Long fingers
Homo sapiens, DisGeNET, all sources

UMLS: C1858091
Class: Finding

Score 0.1 to 0.3 (32):
BIN1, BRAF, COL3A1, COL11A1, FLNA, GRIN2B, KIF2A, NFIX, PMM2, PSMB8, RYR1, SMS, MAP3K7, TTN, TWIST1, YY1, EED, PLAA, TBX4, TMEM94, ALG3, SPEG, EBP, TBR1, POLR3A,
PUF60, DIMT1, NSDHL, GATAD2B, XYLT2, PYROXD1, UNC80
